Relations of Homo sapiens RNF7 in MSigDB transcription factor motif sets, through Pathway Commons

RNF7 has its expression controlled by ATF2; ATF3; CREB1; E4F1; JUN.